# PMS1

Organism: Homo sapiens
Source: miEAA, NPInter mature

microRNAs (5):
- hsa-miR-367-3p
- hsa-miR-488-3p
- hsa-miR-1324
- hsa-miR-744-3p
- hsa-miR-2278
